Compound: PD183240
Species: Homo sapiens
Database: Probes & Drugs

Targets (11):
- HDAC3 (histone deacetylase 3): cellular pActivity 5.43
- HDAC8 (histone deacetylase 8): cellular pActivity 5.43
- HDAC7 (histone deacetylase 7): cellular pActivity 5.43
- HDAC2 (histone deacetylase 2): cellular pActivity 5.43
- HDAC1 (histone deacetylase 1): cellular pActivity 5.43
- HDAC9 (histone deacetylase 9): cellular pActivity 5.43
- HDAC11 (histone deacetylase 11): cellular pActivity 5.43
- HDAC5 (histone deacetylase 5): cellular pActivity 5.43
- HDAC10 (histone deacetylase 10): cellular pActivity 5.43
- HDAC6 (histone deacetylase 6): cellular pActivity 5.43
- HDAC4 (histone deacetylase 4): cellular pActivity 5.43
